Organism: Homo sapiens
Source: Harmonizome dataset HMDB Metabolites of Enzymes
Set type: metabolite
Association: protein-metabolite associations by manual literature curation
Measurement: association by literature curation

Genes (34):
CES1 LPL APOB MOGAT2 DGAT1 PNLIPRP2 APOA4 PLB1 PNPLA3 APOA1 DGAT2 CPT2 CPT1B PNLIP LIPF CEL LIPE APOE MOGAT3 LIPG APOA5 CPT1A MTTP LIPA APOC3
CETP PNLIPRP1 CD36 MOGAT1 P4HB SLC27A1 MGLL LIPC PNPLA4

Gene set: TG(18:0/20:1(11Z)/20:5(5Z,8Z,11Z,14Z,17Z))
Link: http://www.hmdb.ca/metabolites/HMDB44988
